ESR2 (estrogen receptor 2) (part 1 of 4)
Homo sapiens, UniBind robust binding sites

Method: ChIP-seq peaks with a well-placed motif match, within 1000 bases of a transcription start site; from most of the collection's experiments

Genes with a site, most supported first (9773):
ICMT ICMT-DT ENO1 ENO1-AS1 MICOS10 ENSG00000158747 MICOS10-DT ENSG00000270136 SERINC2 MANEAL SCMH1 AC093151.8 IPO13 ENSG00000288573 LINC01144 COA7 PATJ ENSG00000271200 AC092807.3 BCAR3 MIR760 AL049796.1 GCLM RBM15 RBM15-AS1
ANP32E UBQLN4 MPC2 DCAF6 PRDX6 PRDX6-AS1 RALGPS2 ENSG00000273062 TOR1AIP1 AL353708.3 SMG7 SMG7-AS1 RCOR3 CAPN2 ZBTB18 TASOR2 ACBD5 NCOA4 LRRC20 KAT6B COMTD1 ANXA11 MRPL43 TWNK EIF3A
ENSG00000289126 SFXN4 RGS10 GATD1 GATD1-DT AC068580.5 CYP2R1 LDHA DHCR7 DHCR7-DT ARHGEF17 FUT4 FKBP4 BORCS5 LOH12CR2 AC008115.1 KIF21A SLC11A2 MYL6 NAB2 MBD6 DDIT3 METTL1 EEF1AKMT3 RASSF3
CHPT1 NT5DC3 ENSG00000257327 RNF10 LOC128071547 MLXIP BRI3BP GTF3A GAS6 GAS6-DT OXA1L OXA1L-DT ENSG00000214900 GCH1 ARID4A PCNX4 PCNX4-DT HSPA2-AS1 PLEKHH1 SUSD6 BBOF1 ENTPD5 RPS6KL1 ACYP1 ZC2HC1C
AF111169.3 SPATA7 SYNE3-AS1 SYNE3 FRMD5 SPPL2A GCOM1 MYZAP RAB11A MYO9A SENP8 CYP1A1 HOMER2 UBE2I AC120498.9 UNKL NHERF2 ZNF629 MIR5093 RPL13 SPIRE2 MNT CLUH AC005696.1 EMC6
TAX1BP3 PIMREG KCTD11 SREBF1 AC068418.1 HEXIM2 ENSG00000224505 AC005920.1 AC005920.3 PCTP AKAP1 AKAP1-DT AC007114.2 CUEDC1 AC015813.4 YPEL2 COG1 SLC25A19 CYTH1 ACTG1 PCYT2 RIOK3 MIDN ADAMTSL5 ZNF358
MAP2K7 AC010336.1 ZNF414 ECSIT JUND MIR3188 UPF1 SLC25A42 GATAD2A ZNF529 ZNF529-AS1 RRM2 NCOA1 SERTAD2 PCYOX1 BOLA3 BOLA3-DT MAT2A PARTICL PTPN18 PLEKHA3 ENSG00000289018 PTMA LINC01431 PLCG1
PLCG1-AS1 LAMA5 ENSG00000275437 CABLES2 DONSON VPS26C AP001412.1 LCA5L SH3BGR CSTB PTTG1IP ENSG00000289009 AC000035.1 MTFP1 MICALL1 MAFF CLASP2 PDCD6IP PDCD6IP-DT SETD2 ENSG00000227398 MITF NSUN3 DHFR2 LRRC58
BTNL12P ZBTB38 PCYT1A ENSG00000249673 UTP3 AFF1 C4orf36 GALNT7-DT PDLIM3 LIFR LIFR-AS1 ISL1-DT P4HA2 PCBD2 ENSG00000279799 SERPINB6 CAP2 LINC02980 OARD1 SLC29A1 OGFRL1 TPBG UTRN AL031773.1 RPS6KA2
OSBPL3 LINC03211 NIPSNAP2 ENSG00000289108 GTF2IRD1 MDFIC LMBR1 RP1L1 TRMT9B PCM1 MATN2 KLF10 EBAG9 EBAG9UORF ZHX1 ACER2 ARHGEF39 ZBTB5 FRMD3-AS1 AL161447.2 ISCA1 PIP5KL1 ENSG00000204055 LOC124900275 HUWE1
RNF223 DVL1 VAMP3 ERRFI1 ENSG00000238290 ENSG00000227634 LINC02606 TMEM51-AS2 SH2D5 AL663074.1 ALPL ZBTB40 HMGCL RSRP1 PIGV LAPTM5 C1orf216 YRDC C1orf122 RN7SL326P SCMH1-DT ENSG00000204060 FOXJ3 LOC107984948 MAST2
CDKN2C ENSG00000290102 ZFYVE9 AL445205.1 DNAI4 MIER1 ENSG00000289394 SPATA1 GNG5 SLC25A24 AL359258.2 TMEM167B TMEM167B-DT LAMTOR5 LAMTOR5-AS1 ENSG00000224167 PDZK1 ACP6 OAZ3 ADAR LAMTOR2 PFDN2 NIT1 ATP1B1 SCYL3
ZBTB37 GAS5 EPRS1 H3-3A ENSG00000272562 LINC01132 LNCATV ZNF669 ENSG00000286747 LINC02897 AL358780.1 DNAJC1 AL450326.3 ARID5B AC022387.2 HK1 DDIT4-AS1 ADK AP3M1 BMPR1A AC067750.1 AL138767.1 PAPSS2 ANKRD1 MYOF
LZTS2 LDB1 GSTO1 SHOC2 BBIP1 CASP7 ENSG00000226900 RRP8 ILK AC091564.2 MIR6124 AHNAK AP001363.2 ROM1 EML3 FOSL1 SYT12 POLD4 AP003419.2 ALDH3B1 TCIRG1 ENSG00000289908 FADD FAM86C1P ENSG00000291186
ENSG00000285693 ARRB1 DCUN1D5 REXO2 PAFAH1B2 LINC02873 SCNN1A ENSG00000255966 GAPDH MLF2 LRP6 ENSG00000274293 LOC124902923 TUBA1A TMBIM6 IGFBP6 AAAS TXNRD1 AC087893.2 SH2B3 DRC10 TPCN1 HSPB8 DYNLL1 SRSF9
MLEC CAMKK2 RHOF CCDC92 ZNF664 ENSG00000274874 ENSG00000280311 ZNF605 LOC124903064 ENSG00000232117 LINC00426 USPL1 HMGB1 RUBCNL SUCLA2 SUCLA2-AS1 ENSG00000176124 MCF2L ENSG00000235280 ENSG00000289354 ZNF219 TMEM253 ENSG00000259003 ENSG00000259054 NFKBIA
DDHD1 AL365295.2 FBXO34 FBXO34-AS1 ACTN1 ABCD4 SERPINA6 SERPINA1 ENSG00000289541 TJP1 AC022613.2 LINC02352 FMN1 EHD4 PLA2G4E-AS1 ENSG00000259354 ENSG00000273674 TMOD3 TLN2 ENSG00000279268 SMAD3 THSD4 PKM TMEM266 ETFA
ABHD17C ZSCAN2 SEC11A ISG20 IDH2 SEMA4B MEF2A NUBP2 SPSB3 E4F1 FLYWCH1 TNFRSF12A ENSG00000140650 TMEM186 POLR3E USP31 ZKSCAN2 ZKSCAN2-DT IL4R AC106739.1 KCTD13 ENSG00000247735 ALDOA AC093512.1 VPS35
ORC6 IRX3 AC009102.1 AC026461.3 PSKH1 AC020978.4 ZNF23 ENSG00000247324 KIAA0513 ENSG00000289423 AC126696.1 APRT SHBG SAT2 ENSG00000260328 FLII RAB34 PIGW MYO19 ARHGAP23 MIR4734 AC006449.6 LRRC3C AC090844.2 UBTF
ENSG00000267121 ENSG00000263293 TBKBP1 ENSG00000251461 AC015845.2 MRC2 LOC107985020 AMZ2P1 ENSG00000227036 CYGB MFSD11 SRSF2 MIR636 MGAT5B SEC14L1 SNHG20 SCARNA16 MIR6516 SEPTIN9 C1QTNF1-AS1 FAAP100 ENSG00000279613 TUBB6 SEH1L AC090206.1
GALNT1 MADCAM1 ENSG00000267530 LOC101928450 DOT1L TBXA2R CACTIN-AS1 RANBP3 RANBP3-DT C3 MCOLN1 LRRC8E PDE4A ZNF491 AC008543.5 PRDX2 THSD8 GADD45GIP1 AC010463.3 CEBPG ENSG00000289845 ZNF146 ZNF565 MIR4530 BLVRB
SPTBN4 AC011510.1 TMEM91 IRGQ ZNF225-AS1 ZNF225 CEACAM16-AS1 NECTIN2 NKPD1 PPM1N RTN2 PPP5C SLC1A5 C5AR2 GREB1 MIR4429 OTOF RMDN2 COX7A2L ENSG00000288932 TCF7L1 EIF2AK3 EIF2AK3-DT LINC03052 ENSG00000291126
CNOT11 FHL2 CCDC138 LYPD6B DHRS9 SLC25A12 STAT4 KLF7 MIR7845 NRSN2-AS1 SOX12 SRXN1 AP5S1 GZF1 CST5 CSTP1 ZNF337 ENSG00000226465 TRPC4AP AL035420.1 AL035420.3 CCN5 SLC9A8 SNAI1 PTPN1
TCFL5 TPD52L2 ENSG00000268858 OPRL1 RGS19 URB1 ENSG00000256073 ENSG00000255568 PDXK ITGB2 ENSG00000288842 CLDN5 CRKL RSPH14 RAB36 MIF TBC1D10A LGALS1 PLA2G6 DDX17 TEF PHF5A ACO2 LINC01639 BHLHE40
THUMPD3 AC026191.1 SGO1 ENSG00000231304 ZNF621 CCR3 SEMA3B CHDH IL17RB FAM86JP LINC02614 AC092903.2 LOC105374088 SLC25A36 DIPK2A HPS3 SEC62 FHL1P1 ZMAT3 XXYLT1 SLC49A3 CTBP1 ZFYVE28 CFAP99 FAM86EP
ENSG00000253917 TBC1D1 OCIAD1 EXOC1-AS1 SEC31A TBC1D9 ENSG00000273472 IL15 TRIM2 CDKN2AIP STOX2 AC122719.3 IL6ST IL6ST-DT LINC02057 MACIR LOX LMNB1 LMNB1-DT AC011416.3 RAD50 PITX1-AS1 ENSG00000249689 G3BP1 LOC100652758
LARP1 ENSG00000279821 DDX41 PROP1 TUBB2B SIRT5 AL353152.1 H2BC11 H2AC11 HLA-F ENSG00000225864 PPP1R18 RN7SL353P HLA-C ENSG00000288813 MIR6721 PHF1 FKBP5 CDKN1A ENSG00000227706 AL713998.4 SNX14 REV3L TRAF3IP2-AS1 MTHFD1L
MPC1 ENSG00000261420 PSMG3 PSMG3-AS1 CRPPA SNORA63 AC006482.1 SNHG26 RALA AC004837.4 PPIA CYP51A1 CYP51A1-AS1 TECPR1 LINC02577 SND1 ENSG00000240790 ENSG00000242588 ENSG00000273270 LINC-PINT SLC37A3 TRBV7-3 TRBV11-3 TRBVB TRBJ1-4
TRBJ1-5 TRBJ1-6 REPIN1 PRKAG2 DLC1 PPP2CB SPIDR SNAI2 ENSG00000288761 WWP1 WWP1-AS1 DECR1 TMEM64 LOC124906712 OSR2 AC135166.1 NDUFB9 TATDN1 ENSG00000289050 AGO2 LY6K LY6E ENSG00000247317 TOP1MT FBXL6
SLC52A2 TZMP1 AL356489.1 DNAI1 FAM219A AL355377.4 TESK1 ENSG00000288586 CCDC107 RMRP GBA2 RGP1 LOC107984035 GCNT1 VPS13A VPS13A-AS1 AL359710.1 DAB2IP RBM18 MRRF AL162724.1 C9orf50 TSC1 GFI1B MIR548AW
ENSG00000238058 LINC02846 SSNA1 ANAPC2 EXD3 NOXA1 CXorf58 APOO ZNF41 ENSG00000196741 IQSEC2 ENSG00000235189 FLNA AC245140.3 SLC10A3 UBE2J2 ENSG00000269896 PEX10 ENSG00000226944 ENSG00000228750 SLC45A1 ENSG00000289914 CLSTN1 CROCCP2 PADI4
LINC02596 HSPG2 E2F2 AL031432.3 FGR AL137027.1 SDC3 SPOCD1 MTMR9LP ENSG00000290045 MARCKSL1 AK2 MACF1 PPIH PTPRF ST3GAL3 ENSG00000236200 NSUN4 TTC39A NRDC MAGOH MAGOH-DT SERBP1 GNG12 GNG12-AS1
PRKACB ENSG00000271576 AC092807.1 ENSG00000225446 LINC02609 LOC124905716 Y_RNA GPSM2 AL450468.2 AHCYL1 WDR77 ATP5PB INKA2 INKA2-AS1 AL390066.2 SEC22B ADAMTSL4 C1orf56 AL589765.2 AL589765.5 BX470102.2 S100A16 ARHGEF2 ARHGEF2-AS1 PMF1
PMF1-BGLAP MEF2D DCAF8 DCAF8-DT TADA1 LHX4 LAMC1 HMCN1 CSRP1 CSRP1-AS1 ENSG00000232296 ENSG00000229652 AL592146.1 LINC02817 DISC1 MTR NLRP3 PHYH VIM VIM-AS1 STAM STAM-DT SLC39A12-AS1 RAB18 LOC124902403
MAP3K8 ENSG00000289874 ZNF438 ENSG00000289412 LINC01264 ZNF32 MSMB JMJD1C JMJD1C-AS1 LOC101928994 PLAU STAMBPL1 KIF11 TBC1D12 MORN4 ENSG00000289972 ACSL5 RAB11FIP2 CASC2 TACC2 FANK1 TALDO1 CD151 AP006621.1 TSPAN4
NAP1L4 DCHS1 SWAP70 LINC02709 SBF2-AS1 ENSG00000255400 MICAL2 E2F8 ENSG00000255270 LIN7C BDNF-AS EXT2 TP53I11 PRDM11 AMBRA1 NR1H3 ACP2 MADD CELF1 MIR130AHG ZDHHC5 SCGB1D2 FERMT3 GPR137 RPS6KA4
CDC42BPG TM7SF2 AP003068.1 SYVN1 TIGD3 ENSG00000289231 SLC25A45 ENSG00000290057 ENSG00000289883 SIPA1 CFL1 MUS81 CST6 FAM86C2P C11orf24 LOC105369363 SHANK2 ARHGEF17-AS1 RELT CREBZF CUL5 AP003307.1 ZC3H12C LINC02762 PHLDB1
SLC37A4 VPS11 LOC124902769 TRIM29 ROBO3 PRDM10 PRDM10-DT ENSG00000256540 WNK1 PTPRO ENSG00000226472 ENSG00000290531 ETFBKMT AC004466.1 WNT1 SPATS2 LETMD1 SCN8A SCAT2 CSRP2 ATP2B1 ATP2B1-AS1 NFYB CMKLR1 PHETA1
ALDH2 AC084018.2 ENSG00000252192 ZCCHC8 AC127002.2 ADGRD1 SLC7A1 DCLK1 SLC25A15 AC001226.1 LINC03082 ADPRHL1 ENSG00000260910 UPF3A ENSG00000280129 ACIN1 CHMP4A ENSG00000254692 G2E3 SNX6 ENSG00000258537 CDKN3 CNIH1 PSMA3 L3HYPDH
ENSG00000258989 AKAP5 ZBTB25 ZBTB1 SRSF5 MAP3K9 MAP3K9-DT ACOT6 MIR4505 AC013451.2 AF111167.1 ENSG00000289340 AF111169.2 FOXN3 FOXN3-AS1 CCDC88C CCDC88C-DT PPP4R3A ENSG00000258774 CYP46A1 BAG5 COA8 ENSG00000256500 KLC1 TEX22
GCHFR DNAJC17 ZFYVE19 VPS18 TP53BP1 MAP1A WDR76 EIF3J EIF3J-DT SLC27A2 ENSG00000278513 ENSG00000240163 TRIP4 COX5A HDGFL3 GDPGP1 CIB1 ENSG00000284626 ENSG00000272888 ENSG00000259275 TTC23 LRRC28 HAGH FAHD1 ABCA3
CLDN9 CLDN6 VASN EEF2KMT PRM3 LOC124900380 TXNDC11 ENSG00000262420 LYRM1 DCUN1D3 ERI2 TNRC6A PPP4C ZNF768 ENSG00000278922 CPNE2 SETD6 ENSG00000289004 ENSG00000260851 ENKD1 C16orf86 SLC12A4 DPEP3 ENSG00000260459 AC099314.1
NFAT5 MIR1538 ZNRF1 ENSG00000280152 BCAR1 KLHL36 AC026469.1 VPS9D1-AS1 MIR212 MIR132 TRPV3 CHRNE DERL2 MIS12 ACADVL DLG4 CHRNB1 AC055811.3 FLCN ENSG00000264187 MED9 PEMT DRC3 TOM1L2 MIEF2
ALDH3A2 LINC03146 TLCD1 NUFIP2 ENSG00000263370 BLMH AC011840.3 ENSG00000279431 ENSG00000289211 SLFN5 LYZL6 MRM1 DUSP3 CALCOCO2 ENSG00000249406 ANKRD40 TOB1 NOG DHX40 SNORD104 SNHG25 SNORA50C ENSG00000281311 GNA13 GPRC5C
JMJD6 METTL23 TMC6 EIF4A3 ENSG00000279259 CEP131 ENSG00000278200 ENSG00000289140 ENSG00000289182 NDUFV2 ENSG00000265257 ENSG00000288939 ANKRD12 NDUFV2-AS1 PPP4R1 GATA6 GATA6-AS1 TTC39C SKA1 AC064801.1 CNDP2 TMEM259 ARHGAP45 TIMM13 GNA11
NFILZ ICAM3 RAVER1 KEAP1 ATG4D MIR6886 ZNF441 AC018761.3 AC011446.3 MIR27A MIR23A MIR24-2 LOC124904642 ENSG00000266913 UCA1 CLEC4OP MED26 ENSG00000141979 REX1BD ZNF829 ZNF568 ENSG00000267375 HNRNPL LTBP4 ZNF428
ZNF230 ZNF230-DT BCL3 ERCC2 OPA3 PIH1D1 ALDH16A1 RRAS C19orf48P ZNF432 AC011468.5 PPP2R1A AC010327.5 AC010327.7 ZNF8-ERVK3-1 ZNF8-DT ZNF8 ZNF584 ENSG00000232098 ENSG00000233684 RNF144A GRASLND LPIN1 RAD51AP2 SMC6
GEN1 TP53I3 SLC35F6 LINC01460 ENSG00000227938 CYP1B1 CYP1B1-AS1 RNU6-951P ATL2 MTA3 SIX2 AC009236.1 TTC7A RTN4 ENSG00000227799 LGALSL ENSG00000223935 SPRED2 LOC105369167 PPP3R1 AC017083.1 PPP3R1-AS1 AC114802.1 LINC01816 TGFA
FBXO41 RTKN LBX2 MRPS5 AC017002.6 ZC3H6 ENSG00000237753 MAP3K2 MAP3K2-DT FAM168B GPR39 MGAT5 AC079790.1 ACVR1C PKP4-AS1 TANK ENSG00000224467 FASTKD1 ATP5MC3 NFE2L2 INPP1 RPL37A RPL37A-DT TNS1 PNKD
CTDSP1 AC021016.3 ANKZF1 ATG9A ENSG00000228670 EIF4E2 TIGD1 MIR5001 HJURP FAM110A ENSG00000232528 ENSG00000226644 ENSG00000286022 AL121899.4 ENSG00000241690 C20orf141 RRBP1 RIN2 AL121761.1 RALGAPA2 CST3 CST4 NANP ZNF337-AS1 NOL4L-DT
AHCY TP53INP2 MMP24OS UQCC1 DSN1 ARHGAP40 AL021578.1 LOC100131496 AL161937.1 LINC01275 LINC01270 TFAP2C LOC105372686 ATP5F1E ENSG00000289837 ENSG00000130703 ADRM1 AL357033.1 SLC17A9 DNAJC5 UCKL1 SAMD10 ATP5PF GABPA AP001442.1
SCAF4 OLIG1 AP000282.1 HLCS ENSG00000205622 BRWD1 ENSG00000238141 RIPK4 ENSG00000289513 TFF1 BCL2L13 SLC25A1 TXNRD2 LINC02891 YPEL1 BCR BCRP8 ENSG00000248409 ZNRF3-AS1 ENSG00000249590 MB TRIOBP CBY1 FAM227A LINC01656
ENSG00000273137 BHLHE40-AS1 FANCD2 ENSG00000291078 MRPS25 UBE2E1 RNU6-1227P ULK4 SNRK ALS2CL CCDC12 NBEAL2 NME6 ENSG00000289043 PLXNB1 UCN2 ARIH2 ARIH2OS KLHDC8B TWF2 PPM1M UQCC5 SPATA12 FAM86DP LINC02018
GBE1 CGGBP1 C3orf38 ENSG00000250174 RAB7A FAM86HP RYK AC010207.1 AMOTL2 PXYLP1 AC117383.1 PLOD2 TIPARP LINC00886 SCHIP1 PLD1 FXR1 IL1RAP ENSG00000214145 XXYLT1-AS1 LINC00885 ENSG00000289219 NSD2 BLOC1S4 GRPEL1
ENSG00000245468 SH3TC1 CLNK KLF17P2 RPL31P25 NIPAL1 CNGA1 USP46 USP46-DT SRD5A3 ENSG00000288695 PAICS PPAT RUFY3 ANXA3 HERC6 HERC5 CAMK2D USP53 ENSG00000178636 AC053545.1 SPRY1 LOC101927259 AC078850.2 FHDC1
ENSG00000287642 ENSG00000288637 TMEM131L ENSG00000287226 ACSL1 UFSP2 CFAP96 SDHA ENSG00000286001 TENT4A LOC124900637 TARS1 ENSG00000249572 ENSG00000271874 NNT ENSG00000248092 SREK1 SLC30A5 CCDC125 ZFYVE16 ENSG00000289317 LUCAT1 Metazoa_SRP SLC25A46 AFF4
AFF4-DT PKD2L2 ENSG00000250159 HSPA9 ENSG00000280987 SNHG4 TAF7 NR3C1 ENSG00000254333 ANXA6 AC008641.1 MIR378H RANBP17 AC008429.3 RNA5SP200 GPRIN1 UNC5A ZNF346 ENSG00000248996 CANX LINC01962 ENSG00000250222 ENSG00000230438 F13A1 ENSG00000290062
MCUR1 ALDH5A1 H4C2 H4C8 ENSG00000289447 LINC01015 IER3 DDAH2 HSD17B8 ITPR3 IP6K3 SMIM29 SMIM29-AS1 NUDT3 ZFAND3 ZFAND3-DT MOCS1 TUBBP9 TFEB EFHC1 PAQR8 FAM135A FAM135A-AS1 KCNQ5 ENSG00000285844
MYO6 DDO DCBLD1 PKIB AKAP7 SGK1 PERP LATS1 LOC645967 SYNJ2 ENSG00000223485 PHF10 AL354892.1 SNX8 LFNG IQCE AMZ1 RBAK RBAK-RBAKDN LINC02983 ENSG00000273084 AC006483.2 NUP42 RP9P EPDR1
LINC01449 LOC124901619 FIGNL1 ENSG00000290114 LOC100996437 ENSG00000289059 AC000065.2 PDK4 ENSG00000231170 ALKBH4 LRWD1 MIR5090 ZNF746 SLC4A2 TMUB1 ENSG00000290095 LINC01003 FAM86B3P LINC00208 LPL ENSG00000285881 LOC101929470 TAGLN2P2 RNA5SP531 ENSG00000233858
RNU6ATAC32P SDCBP DNAJC5B VCPIP1 CSPP1 COPS5 ELOC MTDH AP002982.2 RNF19A AP001208.1 ENSG00000253669 SYBU ENSG00000248050 TMEM65 MYC CYRIB KHDRBS3 AC040914.1 PLEC OPLAH VPS28 KANK1 C9orf72 APTX
NFX1 UBE2R2-AS1 GNE ENSG00000289123 IARS1 SNORA84 MIR3651 PTPDC1 XPA LPAR1 TRAF1 GSN AL513122.2 TTLL11 SH2D3C AL360268.2 PTGES2 PTGES2-DT TRUB2 COQ4 ENDOG LINC01503 SURF4 NACC2 CCDC187
GPSM1 DKFZP434A062 RABL6 CCDC183-AS1 ENSG00000148362 MAN1B1 MAN1B1-DT SLC25A6 CLCN4 BCLAF3 EIF1AX ENSG00000238123 CXorf38 FUNDC1 ENSG00000236751 UBA1 GLA HNRNPH2 SLC25A5 ELF4 SMIM10 SLITRK4 IKBKG ISG15 HES4
AL645608.5 SDF4 B3GALT6 ENSG00000230415 ACAP3 PUSL1 INTS11 CPTP TAS1R3 MRPL20 SSU72 SSU72-AS1 NADK GNB1 GNB1-DT MEGF6 C1orf174 LINC01134 RPL22 RNF207 KLHL21 PARK7 SPSB1 SLC25A33 LZIC
NMNAT1 AL357140.2 KIF1B PGD SRM UBIAD1 DNAJC16 DDI2 PLEKHM2 SPEN SPEN-AS1 FAM131C NBPF1 ENSG00000186301 ENSG00000288636 AL590644.1 RCC2 IFFO2 SLC66A1 AKR7A2 CAPZB MUL1 ECE1 ZNF436 ZNF436-AS1
PNRC2 STPG1 SRRM1 RUNX3 MTFR1L AL020996.1 STMN1 MIR3917 PDIK1L CEP85 PPP1R8 ENSG00000286433 SNORA73A SNHG12 SNORA16A GMEB1 LINC01648 AL161638.2 MATN1 LINC01778 ENSG00000284543 HCRTR1 PEF1 ENSG00000235790 AC114488.3
PTP4A2 LOC128031832 KHDRBS1 TXLNA AL121988.1 TMEM35B ENSG00000284773 ZMYM6 ZMYM1 ENSG00000271741 SFPQ AGO4 COL8A2 STK40 LSM10 MRPS15 CDCA8 RRAGC RRAGC-DT PABPC4 NT5C1A LOC130932201 CAP1 RLF COL9A2
SMAP2 EXO5 ENSG00000238287 YBX1 ENSG00000285728 P3H1 C1orf50 ENSG00000283580 SLC2A1 SLC2A1-DT CDC20 CDC20-DT ATP6V0B ENSG00000285649 B4GALT2 RPS8 SNORD46 AL592166.1 SNORD55 LRRC41 UQCRH MOB3C CMPK1 ENSG00000225762 RNF11
EPS15 EPS15-AS1 CC2D1B AL513218.2 TUT4 SCP2 IFT25 PRKAA2 TACSTD2 HSD52 FGGY USP1 ALG6 LINC01359 SLC35D1 ELOCP18 NEXN NEXN-AS1 ZNF326 ZNF644 TGFBR3 FNBP1L ARHGAP29-AS1 ABCD3 AC118469.2
F3 ENSG00000288736 TLCD4 TLCD4-RWDD3 SLC71A1 ENSG00000288826 RTCA ENSG00000224616 CDC14A PRPF38B ENSG00000290126 AL356488.2 SCARNA2 KCNC4 KCNC4-DT RAP1A BOLA1 OTUD7B CERS2 ANXA9 ZNF687 ZNF687-AS1 PSMB4 MRPL9 TDRKH
TDRKH-AS1 S100A10 AL450992.1 IVL S100A5 DENND4B ENSG00000289935 JTB JTB-DT MIR190B UBAP2L LTAP1 PMVK AL451085.1 SLC50A1 MUC1 RUSC1 RUSC1-AS1 KHDC4 LMNA TMEM79 SMG5 MIR9-1HG ENSG00000289593 ETV3
LOC101928264 TAGLN2 USF1 ENSG00000289121 HSPA6 ALDH9A1 ENSG00000215838 POGK MPZL1 SFT2D2 ENSG00000289466 PRRC2C CACYBP LOC105371622 SOAT1 CEP350 AL353708.1 QSOX1 KIAA1614-AS1 STX6 RGS16 TSEN15 C1orf21 C1orf21-DT EDEM3
NIBAN1 RNF2 IVNS1ABP ENSG00000273004 DENND1B LOC124904478 DDX59 DDX59-AS1 NAV1 SYT2 PPP1R15B ENSG00000288934 DSTYK ELK4 NUCKS1 CD55 CD34 AL034351.3 ENSG00000283952 SLC30A1 FLVCR1 FLVCR1-DT PTPN14 KCTD3 ENSG00000231529
TP53BP2 ENSG00000288999 CNIH4 ENAH ENSG00000289602 LEFTY3P PYCR2 ENSG00000255835 PARP1 ARF1 C1orf35 TRIM11 AL139288.1 CCSAP ABCB10 AGT SPRTN EXOC8 MAP3K21 AL360006.1 AL713868.1 AL161640.1 IRF2BP2 LINC02971 ENSG00000258082
LINC01348 TOMM20 SNORA14B ARID4B GGPS1 MTND5P19 OPN3 CHML AL133390.1 LINC01347 MIR4677 COX20 BX323046.2 HNRNPU BX323046.1 RNU6-947P TFB2M RPL7AP82 SCCPDH ZNF670 PGBD2 ZMYND11 DIP2C WDR37 AL513303.1
ENSG00000242147 GDI2 IL15RA PFKFB3 LINC02649 ENSG00000238266 LINC00706 ENSG00000285845 USP6NL USP6NL-AS1 ECHDC3 PROSER2 UPF2 SEC61A2 CDC123 NUDT5 OPTN CCDC3 ENSG00000289266 CDNF HSPA14 MSANTD7 RPP38 RPP38-DT FAM171A1
MINDY3 HACD1 BMI1 OTUD1 AL512603.2 ARHGAP21 MASTL YME1L1 AL160291.1 BAMBI SVIL EPC1 EPC1-AS1 ENSG00000233825 NRP1 PARD3 CCNY ENSG00000271335 LOC441666 HNRNPF ZNF487 ENSG00000226808 LINC02658 LINC00842 GPRIN2
AGAP12P MAPK8 ARHGAP22 ERCC6 DKK1 PRKG1-AS1 CDK1 ADO NRBF2 REEP3 HERC4 KIFBP VPS26A SAR1A PSAP DDIT4 P4HA1 SEC24C LOC124902453 VCL SAMD8 ENSG00000225652 PPIF AL133481.1 MMRN2
FAM25A SHLD2 GLUD1 RNLS ENSG00000289952 HTR7 PCGF5 HECTD2 TNKS2 TNKS2-DT IDE HHEX EXOC6 CC2D2B ENTPD1-AS1 CCNJ FRAT2 ENSG00000225850 RRP12 PGAM1 ANKRD2 PI4K2A ZFYVE27 SLC25A28 ENSG00000260475
ENTPD7 AL133353.1 SCD FBXW4 AC010789.2 ARMH3 PPRC1 NOLC1 GBF1 TRIM8 ENSG00000272933 NT5C2 TAF5 SLK ENSG00000289744 LOC102724351 XPNPEP1 ADD3 ADD3-AS1 DUSP5 SMC3 VWA2 FHIP2A SHTN1 AC023283.1
SLC25A18P1 FAM24B-CUZD1 CHST15 ENSG00000287326 C10orf143 PTDSS2 AP006621.4 RPLP2 IFITM10 CTSD AC068580.1 ENSG00000250644 ENSG00000230834 CD81 CD81-AS1 SLC67A1 FAM86GP LOC101927825 ARFIP2 TIMM10B ENSG00000283977 AC091564.6 TRIM66 RPL27A DENND2B
AKIP1 ZNF143 ZNF143-AS1 WEE1 SBF2 RNU6ATAC33P CTR9 MIR4299 AC124276.1 PARVA TEAD1 BMAL1 ENSG00000290083 BTBD10 AC021269.3 RRAS2 COPB1 HPS5 GTF2H1 UEVLD LGR4 LGR4-AS1 BDNF RCN1 EIF3M
QSER1 CSTF3 CSTF3-DT CAPRIN1 LOC101929918 NAT10 PDHX APIP TRIM44 RAG1 TRAF6 ENSG00000280331 TTC17 AC087276.2 HSD17B12 CKAP5 LRP4-AS1 PACSIN3 SLC39A13 PTPMT1 KBTBD4 NDUFS3 SELENOH ENSG00000254732 LPXN
ENSG00000289621 STX3 AP000640.1 CCDC86 AP000777.2 TMEM132A ENSG00000256196 TKFC DDB1 CPSF7 SDHAF2 ENSG00000256591 RPLP0P2 FADS3 RPS2P37 GANAB INTS5 SNORA57 CSKMT ENSG00000255432 C11orf98 BSCL2 NXF1 COX8A ENSG00000256100
OTUB1 STIP1 ENSG00000288852 ENSG00000289486 TRPT1 NUDT22 PPP1R14B PPP1R14B-AS1 ESRRA SF1 ENSG00000269038 ATG2A ARL2 ARL2-SNX15 MRPL49 FAU CAPN1 CAPN1-AS1 CDC42EP2 NEAT1 ENSG00000278144 AP000769.6 ENSG00000279243 ENSG00000290061 SCYL1
PCNX3 MIR4690 KAT5 AP5B1 SF3B2 PACS1 KLC2 LOC124902694 RAB1B YIF1A BRMS1 DPP3 ENSG00000255517 BBS1 RBM4B RCE1 KDM2A GRK2 ANKRD13D CLCF1 ENSG00000256514 RPS6KB2 GSTP1 CHKA ENSG00000255236
KMT5B PPP6R3 PPFIA1 ENSG00000289074 CTTN ENSG00000246889 ENSG00000238048 ARAP1 FCHSD2 RNF169 KLHL35 UVRAG ENSG00000255507 NDUFC2 NDUFC2-KCTD14 PICALM ME3 SLC36A4 CEP295 MRE11 ANKRD49 MTMR2 CCDC82 JRKL YAP1
YAP1-DT RPS6P17 BIRC3 EXPH5 SIK2 PPP2R1B PIH1D2 NKAPD1 PTS TTC12 TTC12-DT USP28 LOC124902826 BUD13 BUD13-DT ENSG00000235910 ENSG00000254678 FXYD2 ATP5MG AP001267.1 ENSG00000285827 TMEM25 TTC36-AS1 ARCN1 DPAGT1
C2CD2L NLRX1 SC5D JHY ESAM ESAM-AS1 MSANTD2 MSANTD2-AS1 HYLS1 TIRAP DCPS TIRAP-AS1 ST3GAL4 GSEC APLP2 ZBTB44-DT ZBTB44 VPS26B NCAPD3 RAD52 ENSG00000249028 WNT5B ENSG00000291189 PLEKHG6 LTBR
IFFO1 PTMS LAG3 TPI1 ENSG00000255356 DUSP16 EMP1 SSPN-AS1 AC022509.4 CAPRIN2 LINC00941 AC010198.1 ENSG00000256843 YAF2 PPHLN1 AC004241.4 AC004466.3 AC121338.1 RACGAP1 KRT80 KRT7-AS KRT8 TMT1B ENSG00000289965 ATP5F1B
SNORD59A NACA COXFA4L2 INHBE LYZ RAB21 KCNC2 NAP1L1 PPP1R12A PPP1R12A-AS1 METTL25 CCDC59 DUSP6 ENSG00000139323 POC1B-GALNT4 BTG1 ENSG00000245904 EEA1 UBE2N CDK17 NEDD1 SLC25A3 APAF1 IKBIP HSP90B1
TTC41P MIR3652 UQCC6 TDG ENSG00000288744 ALDH1L2 WASHC4 NUAK1 CKAP4 AC079174.1 TMEM263 TMEM263-DT PRDM4 CORO1C SSH1 ANKRD13A ENSG00000280426 ATP2A2 VPS29 RAD9B ENSG00000278993 PPTC7 ATXN2 ATXN2-AS ERP29
TMEM116 TRAFD1 PTPN11 SLC8B1 RFC5 WSB2 VSIG10 PEBP1 SUDS3 LOC124903031 RPLP0 PXN-AS1 PXN RNU4-2 UNC119B SPPL3 ENSG00000286493 P2RX4 KDM2B ENSG00000256742 DIABLO VPS33A ENSG00000256861 CLIP1 DENR
VPS37B TMED2 ENSG00000247373 TCTN2 LOC124903045 EP400 PXMP2 POLE ENSG00000256632 ENSG00000279817 SACS PARP4 ENSG00000223782 RPL21 ENSG00000275294 RN7SKP2 FOXO1 NAA16 ENSG00000230731 ZC3H13 CPB2-AS1 NUDT15 TBC1D4 SPRY2 LINC00460
PRECSIT PNP AJUBA PSMB5 HOMEZ PABPN1 NRL RNF31 PSME2 ENSG00000259529 TM9SF1 ENSG00000288820 TINF2 ENSG00000289979 CIDEB LTB4R KHNYN CBLN3 ARHGAP5 BAZ1A BAZ1A-AS1 MBIP AL132857.1 FOXA1 TTC6
SEC23A SEC23A-AS1 LRR1 RPS29 ENSG00000258568 NIN AL133485.3 RNU6-301P RTRAF ERO1A PSMC6 MAPK1IP1L KTN1 KTN1-AS1 PLEKHG3 CHURC1-FNTB CHURC1 GPHN AL359232.1 PALS1 VTI1B ENSG00000258623 AL133313.1 ENSG00000289626 ZFP36L1
DCAF5 SLC8A3 SIPA1L1 RN7SL683P DCAF4 RBM25 ENSG00000258813 ENSG00000133961 AC005225.2 PNMA1 ZNF410 NEK9 AL049780.2 RPL22P2 ENSG00000288762 IRF2BPL AC007686.3 AHSA1 VIPAS39 SPTLC2 SNW1 SLIRP-OT1 STON2 HISLA TDP1
NRDE2 TRIP11 RIN3 ITPK1 LYSET MOAP1 ENSG00000259066 DDX24 IFI27L1 AL049839.3 C14orf132 ATG2B GSKIP YY1 DYNC1H1 HSP90AA1 CINP TECPR2 RCOR1 TRAF3 CDC42BPB ENSG00000289207 MARK3 ZFYVE21 XRCC3
